Organism: Homo sapiens
Source: Harmonizome dataset NURSA Protein Complexes
Set type: protein complex
Association: protein-protein complex associations by identification of protein in complex recovered using IP-MS
Measurement: protein complex by immuno-precipitation followed by mass spectrometry

Genes (237):
ACTB, ACTC1, ACTL6A, ALYREF, AP1S1, AP2A1, ARHGEF2, ARID1A, ARID2, ARL1, BLM, BRD7, BRIX1, BYSL, CCDC18, CCN2, CCNK, CCT2, CCT3, CCT4, CCT6A, CCT7, CDC5L, CEP170, CHD8,
CHTOP, CLASP1, CLASP2, CNOT1, COIL, COPZ1, CSNK2A1, DCD, DDB1, DDIT4, DDX17, DDX18, DDX21, DDX24, DDX31, DDX3X, DDX46, DDX5, DDX50, DDX51, DDX52, DDX56, DHX16, DHX33, DHX9,
DIDO1, DKC1, EBNA1BP2, EEF1A1, EEF1A2, EIF2B4, ELOA, ELOC, EPPK1, ETS2, EXOSC10, EXOSC4, EXOSC6, EXOSC8, EXOSC9, FBL, FIP1L1, FLNA, FNBP4, FTSJ3, FUS, G3BP2, GLYR1, GNL3L, GPATCH4,
GTPBP2, H1-1, H1-10, H1-3, H2AC8, H2BC10, HEATR1, HNRNPA1, HNRNPH2, HNRNPK, HNRNPM, HNRNPR, HNRNPU, HOMEZ, HP1BP3, HRNR, HSP90AA1, HSP90AB1, HSPA1B, HSPA1L, HSPA5, HSPA8, HSPB1, HSPD1, INTS4,
KIF22, KIF23, KNOP1, KPNA2, KPNB1, LARP7, LAS1L, LMNA, LRRC7, LUC7L3, MAGED2, MATR3, MDC1, MKI67, NAT10, NELFCD, NFATC2IP, NHP2, NIP7, NLN, NOL10, NOL6, NOLC1, NOM1, NONO,
NOP10, NOP2, NOP56, NOP58, NOP9, NPM1, NUMA1, ORC1, PARD3, PBRM1, PCBP1, PCBP2, PDCD11, PHF10, PHF8, PIAS2, PNO1, POLDIP3, POLR1A, POLR1C, POLR1G, POLR2H, PRPF4, PSME3, PUF60,
PUM1, PYCR1, PYCR2, RACGAP1, RBM15, RBM25, RBM39, RCOR1, RFC1, RFC2, RFC3, RFC4, RIF1, RPL10A, RPL13, RPL19, RPL21, RPL29, RPL31, RPL6, RPL7, RPL7A, RPL8, RPLP0, RPLP1,
RPLP2, RPS2, RPS27A, RPS3A, RPS8, RRM2, RRP12, RRP1B, RUVBL1, RUVBL2, RXRB, S100A9, SART1, SART3, SCAF11, SEPTIN9, SF3B3, SFPQ, SLTM, SMARCA2, SMARCA4, SMARCB1, SMARCC1, SMARCC2, SMARCD1,
SMARCD2, SMARCD3, SMARCE1, SNRNP200, SNRPD2, SPATS2, SPOUT1, SPTBN1, SPTY2D1, SRRM1, TAF6, TAF9, TARDBP, TBL3, TCOF1, TKT, TMPO, TOP1, TOP2A, TOP2B, TRIP12, TTF1, TUBA1B, TUBA3E, TUBB,
TUBB4B, U2AF1, U2AF2, UGT3A1, UTP18, VIM, VIRMA, XRCC5, XRCC6, ZBTB43, ZC3H13, ZFP91

Gene list: BL1737 (CARM1)
